microRNA set: negative regulation of cardiac muscle cell differentiation (GO:2000726)
Species: Mus musculus
Database: miEAA, GO Annotations indirect mature

microRNAs (45):
- mmu-miR-1195
- mmu-miR-124-3p
- mmu-miR-124-5p
- mmu-miR-126a-3p
- mmu-miR-129-5p
- mmu-miR-133a-3p
- mmu-miR-139-5p
- mmu-miR-145a-5p
- mmu-miR-185-5p
- mmu-miR-1897-5p
- mmu-miR-1929-5p
- mmu-miR-1958
- mmu-miR-195a-5p
- mmu-miR-1a-3p
- mmu-miR-206-3p
- mmu-miR-208a-3p
- mmu-miR-219a-5p
- mmu-miR-223-3p
- mmu-miR-26a-5p
- mmu-miR-27a-3p
- mmu-miR-3082-5p
- mmu-miR-3089-5p
- mmu-miR-3113-5p
- mmu-miR-324-3p
- mmu-miR-3473a
- mmu-miR-34a-3p
- mmu-miR-34a-5p
- mmu-miR-362-5p
- mmu-miR-378b
- mmu-miR-384-3p
- mmu-miR-497a-5p
- mmu-miR-499-5p
- mmu-miR-501-5p
- mmu-miR-503-5p
- mmu-miR-5110
- mmu-miR-5113
- mmu-miR-540-3p
- mmu-miR-541-5p
- mmu-miR-654-3p
- mmu-miR-687
- mmu-miR-741-3p
- mmu-miR-742-3p
- mmu-miR-804
- mmu-miR-882
- mmu-miR-9-5p
